microRNA family: miR-219-5p (seed GAUUGUC)
Species: Homo sapiens
Database: TargetScanHuman 8.0
Description: Members: hsa-miR-219a-5p UGAUUGUCCAAACGCAAUUCU; hsa-miR-4782-3p UGAUUGUCUUCAUAUCUAGAAC; hsa-miR-6766-3p UGAUUGUCUUCCCCCACCCUCA
Method: default predictions from seed matches in 3' UTRs; a lower score predicts stronger repression

Cumulative weighted context++ score -0.4 or lower (45):
EYA1, FOXJ3, GBA2, ZNF697, KCNA4, TSC22D2, RORB, EGR3, LAPTM4A, DOK6, CGNL1, SIX3, PI4KA, SPPL2A, ELOVL7, TMEM98, MFNG, GXYLT1, CD164, UBASH3B, CRLF3, RECK, ROR1, PARM1, DNAJC6,
CCDC28A, CTD-2330K9.3, DAZAP1, COL9A1, RBM24, RASSF3, ELMOD2, INPP5J, RAB35, GBP5, CEP43, CC2D1A, ISL1, CXXC5, TBXT, CACNB3, SNRK, ZBTB18, LEF1, OTX2

Score from -0.4 to -0.2 (153):
ABHD2 ACOX1 ADD2 ADRA2C AFAP1L2 AHR AKAP12 AKAP13 ANKRD44 ANKRD52 ANXA7 APPL2 ARID3B ARMC8 ASAH2B ASH1L ATP6V1C1 BICRAL CACUL1 CBFA2T3 CBX2 CCNA2 CCSAP CD2AP CDH3
CELF2 CHD7 CLOCK CLYBL CPNE2 CXXC4 DCBLD2 DDAH1 EFNB2 EIF3J ERG ESR1 ETV5 EYA2 FAM199X FAM91A1 FBXL17 FBXO3 FBXO30 FGF9 FIGN FMC1-LUC7L2 FMNL2 FZD4 GPAT2
GPR26 GPRC5B GREB1L GSE1 GSK3B HAS3 HES5 HOXD13 HOXD3 HSPE1-MOB4 INSIG1 KBTBD8 KCNH8 KCNJ2 KCTD20 KLF16 KLF3 KLF7 LAMTOR3 LAPTM5 LPP LSM10 LUZP6 MECOM MEF2D
MIER3 MMS19 MOB4 NCOA1 NDRG4 NECAP1 NEK6 NFIB NHLH1 NOL4 NR2C2 NR5A2 NTNG1 NUMB OCRL PALM2AKAP2 PCDH17 PCDH7 PDE4D PDGFRA PGCKA1 PHF19 PIGR PKDCC PLXNC1
PODXL POU2F1 POU6F2 PPARGC1A PPP1R14B PRDM16 PRKCI RAB12 RBMS3 RBPMS RIMS1 RMND1 RNF6 RTL9 RYBP S100PBP SDK1 SEMA4G SIPA1L1 SKIDA1 SLC16A6 SLC30A4 SLC35F5 SLC39A10 SLC41A1
SLK SORCS1 SP4 SYNGAP1 SYT5 TENM2 TGFBR2 THRA THRB THSD7B TMOD2 TMTC3 TMX4 TNRC18 TP53BP2 TPCN1 TRHDE UBE2Z UBE3A UPF2 UPF3B ZBTB7C ZC3H6 ZCCHC24 ZNF451
ZNF704 ZNF800 ZNRF2

Score weaker than -0.2, or not scored (251):
PPP2CA, DCLRE1C, LCLAT1, PGGT1B, EPHA4, SOBP, NOL4L, ARIH1, PIK3C2A, DCAF10, SETD7, TTLL7, TACC1, SPTBN1, PCMT1, PAX2, MAPK1IP1L, ZBTB20, HOXA1, ADCYAP1, ABHD8, CSRNP3, ROBO1, FLG2, UBP1,
CLASP1, REST, PPP2R5C, ANGEL2, EFNA2, UBE2N, CFL2, FCHSD2, ZCCHC14, TET2, CENPP, ABL2, MINDY2, SCN1A, FNBP4, PLXDC2, ZEB2, ARK2C, SCARB2, AGPAT3, FTO, TBC1D15, ARL4C, BTBD9, DMXL1,
CDYL2, SOX6, RBM18, TCF12, BCORL1, ATP8A2, OTUD3, ORC4, CDK13, GRIK3, SCN5A, CAPS, TANC2, TSPAN2, ZDHHC2, LCOR, SGMS2, SREK1, SALL4, FBXW2, DNAL1, FHIP2A, PPIL1, RAD23B, TLK1,
GATA2, ZNF827, UBR1, MEGF8, CORO1C, CAMK2G, FOXK2, SYNCRIP, ZNF148, ENPP6, PRKAA2, REPS2, ATP1A2, CPEB3, ABI2, RXRA, STRBP, AKAP6, UBE2V1, SCAI, ELOVL6, BEND3, CEP85L, SFMBT1, ATG14,
PIGG, NFIC, ADAM10, KMT2D, KIAA1549, MTMR3, RASSF8, ZBTB37, LARP4B, PTPRU, RORA, AHSA2P, SMPD3, ANKH, ZBTB17, CAMK1D, RPRD2, SEPTIN7, PHACTR4, PLEKHA8, GTPBP1, SMC4, DLG2, ATL2, GPR61,
FAM20B, ADGRL1, C1orf21, VPS13B, ZC3H4, BMP2K, CERK, TNPO3, FLRT3, TTBK1, GABRB1, HBP1, CADM2, GRAMD1B, PEDS1, CD226, TMEM135, UBE2H, ERGIC1, CPNE3, ZBTB44, XPR1, PEDS1-UBE2V1, SATB1, PKNOX1,
NCOA2, HYCC2, FBXW7, SOX14, TOB2, PPP2R2C, CECR2, NAV1, FBXO41, SMAD2, OS9, ARHGEF12, RHOQ, PPM1A, SHC1, ARID3A, USP14, ADGRA2, CACNA1E, EYA3, CTDSPL2, LMO3, SAMD4A, SIM1, KLHL11,
FURIN, HEPACAM, PHYHIPL, PHACTR2, FBXO42, CLIP2, DCP2, AKAP10, GLCE, ATXN1, CPEB2, RBMS1, LSAMP, LHX4, SLAIN2, BCAS3, PTPRM, ITGA2, HMGA2, NPAS3, LUC7L2, SLC16A7, LPGAT1, SMAD4, MTPN,
MITF, MBNL1, AFF4, RNF152, NEUROD2, APC2, ABHD13, VLDLR, LGALSL, OTP, ARHGAP26, MKNK2, HMX3, PPP4R3A, NCAM2, PPIG, LIN7C, WEE1, ONECUT3, RAPGEF1, SOX5, TCAF1, BTBD7, MAPT, ILDR2,
FADS2, MAP7D3, FZD5, SAP30, FGF7, KDM2A, GPR174, PIP5K1C, ZDHHC3, DIAPH3, WWP2, SLC31A1, PNRC1, SNTB2, SLC8A2, ABCB10, CERT1, NIPAL2, CYP19A1, PITPNM2, BICD1, NFIA, CDH6, ZNF609, FADS6,
CHMP7
